Psychotic Disorders
Homo sapiens, Enrichr library PhenGenI Association 2021

Set type: genes mapped to variants associated with a trait
Resource: https://www.ncbi.nlm.nih.gov/gap/phegeni

Genes (53):
- NALCN (sodium leak channel, non-selective)
- LINC01249 (long independently transcribed non-coding RNA 1249)
- TRV-AAC1-5 (tRNA-Val (anticodon AAC) 1-5)
- TMEM182 (transmembrane protein 182)
- SNORA38 (small nucleolar RNA, H/ACA box 38)
- STX8 (syntaxin 8)
- SLC3A1 (solute carrier family 3 member 1)
- RPL24P7 (RPL24 pseudogene 7)
- FAM43A (family with sequence similarity 43 member A)
- COL21A1 (collagen type XXI alpha 1 chain)
- TSLIG3B (tRNA splicing ligase complex subunit 3B)
- TRIM9 (tripartite motif containing 9)
- SNTB1 (syntrophin beta 1)
- NSG1 (neuronal vesicle trafficking associated 1)
- CPVL (carboxypeptidase vitellogenic like)
- ITIH1 (inter-alpha-trypsin inhibitor heavy chain 1)
- SLC24A3 (solute carrier family 24 member 3)
- QKI (QKI, KH domain containing RNA binding)
- LOC100128325
- NRG3 (neuregulin 3)
- PVT1 (Pvt1 oncogene)
- CAMKMT (calmodulin-lysine N-methyltransferase)
- TAFA2 (TAFA chemokine like family member 2)
- GPHRP1 (golgi pH regulator pseudogene 1)
- FABP6 (fatty acid binding protein 6)
- MIR211 (microRNA 211)
- ZNF473CR (ZNF473 cis regulating lncRNA)
- CASC17 (cancer susceptibility 17)
- ARID5B (AT-rich interaction domain 5B)
- EIF2AK4 (eukaryotic translation initiation factor 2 alpha kinase 4)
- PWWP2A (PWWP domain containing 2A)
- ZBTB49 (zinc finger and BTB domain containing 49)
- PRRC2A (proline rich coiled-coil 2A)
- SDCCAG8 (SHH signaling and ciliogenesis regulator SDCCAG8)
- ZFP42 (ZFP42 zinc finger protein)
- PREPL (prolyl endopeptidase like)
- AHCYP3 (adenosylhomocysteinase pseudogene 3)
- LINC01248 (long independently transcribed non-coding RNA 1248)
- RGS6 (regulator of G protein signaling 6)
- CALM2P1 (calmodulin 2 pseudogene 1)
- KLF13 (KLF transcription factor 13)
- SPRED1 (sprouty related EVH1 domain containing 1)
- LOC100287477 (zinc finger protein 420-like)
- RPL35AP19 (ribosomal protein L35a pseudogene 19)
- CSMD1 (CUB and Sushi multiple domains 1)
- ZNF473 (zinc finger protein 473)
- RTKN2 (rhotekin 2)
- THRB (thyroid hormone receptor beta)
- PGBD3P1 (piggyBac transposable element derived 3 pseudogene 1)
- UBE2E2-DT (UBE2E2 divergent transcript)
- MAD1L1 (mitotic arrest deficient 1 like 1)
- ADAM20P3 (ADAM metallopeptidase domain 20 pseudogene 3)
- C6orf118 (chromosome 6 open reading frame 118)
